GO term: methylcrotonoyl-CoA carboxylase activity
Species: Danio rerio
Database: Gene Ontology annotations
Description: Catalysis of the reaction: 3-methylbut-2-enoyl-CoA + ATP + bicarbonate = trans-3-methylglutaconyl-CoA + ADP + 2 H+ + phosphate.
Identifier: GO:0004485
Synonyms: MCCC activity
Parent terms: is a CoA carboxylase activity
Aspect: molecular function
Evidence codes: IBA biological aspect of ancestor; IEA electronic annotation

Genes annotated directly (2):
- mccc1 (methylcrotonyl-CoA carboxylase subunit): contributes to, IBA | enables, IEA
- si:ch211-198n5.11 (si:ch211-198n5.11): contributes to, IBA | enables, IEA
